# hippocampal mossy fiber to CA3 synapse

Organism: Macaca mulatta
Source: Gene Ontology annotations
Aspect: cellular component
Evidence codes: IEA electronic annotation

One of the giant synapses that form between the mossy fiber axons of dentate gyrus granule cells and the large complex spines of CA3 pyramidal cells. It consists of a giant bouton known as the mossy fiber expansion, synapsed to the complex, multiheaded spine (thorny excresence) of a CA3 pyramidal cell.

Genes annotated directly (1):
- SLC39A3 (solute carrier family 39 member 3): located in, IEA

Genes annotated directly: is active in, IEA (28):
ADCY1 BACE1 BDNF C1QL2 C1QL3 CACNG2 CALB1 CAPZB EFNB3 EPHB2 GNAI2 GPER1 GRIK2 GRIK4 GRIK5 LNX1 NAPEPLD NECTIN1 NECTIN3 P2RX3 PDYN PPP3R1 PRKAR1B RAPGEF4 SLC30A3
SYT12 SYT9 YWHAZ

Identifier: GO:0098686
Parent terms: is a neuron to neuron synapse
